MALATHION
Homo sapiens, DGIdb

Targets (6):
- ACE (angiotensin I converting enzyme): inhibitor; ChEMBL
- ACHE (acetylcholinesterase (Yt blood group)): TTD
- CYP3A4 (cytochrome P450 family 3 subfamily A member 4): DTC
- HSD17B10 (hydroxysteroid 17-beta dehydrogenase 10): DTC
- VDR (vitamin D receptor): DTC
- NFE2L2 (NFE2 like bZIP transcription factor 2): DTC
